Organism: Homo sapiens
Source: CellMarker 2.0
Tissue: Soft tissue
Condition: normal

Marker genes (7):
- CD8A (CD8 subunit alpha): experiment (PMID 31942077)
- EOMES (eomesodermin): experiment (PMID 31942077)
- FGFBP2 (fibroblast growth factor binding protein 2): experiment (PMID 31942077)
- GNLY (granulysin): experiment (PMID 31942077)
- KLRC3 (killer cell lectin like receptor C3): experiment (PMID 31942077)
- KLRC4 (killer cell lectin like receptor C4): experiment (PMID 31942077)
- KLRD1 (killer cell lectin like receptor D1): experiment (PMID 31942077)

Cell type: Cytotoxic lymphocyte, Soft tissue
Papers: B cells are associated with survival and immunotherapy response in sarcoma. Nature 2020 (PMID 31942077)
